Organism: Homo sapiens
Source: Harmonizome dataset GeneSigDB Published Gene Signatures
Set type: PubMedID
Association: gene-PubMedID associations by PubMedID of publication reporting gene signature
Measurement: association by data aggregation

Genes (32):
- IRF1 (interferon regulatory factor 1)
- POU2F2 (POU class 2 homeobox 2)
- GSTM4 (glutathione S-transferase mu 4)
- CCL3 (C-C motif chemokine ligand 3)
- DHX8 (DEAH-box helicase 8)
- DNAJB1 (DnaJ heat shock protein family (Hsp40) member B1)
- TRADD (TNFRSF1A associated via death domain)
- PTMS (parathymosin)
- PSME2 (proteasome activator subunit 2)
- SPIB (Spi-B transcription factor)
- PTOV1 (PTOV1 extended AT-hook containing adaptor protein)
- SNX17 (sorting nexin 17)
- RAP1GAP (RAP1 GTPase activating protein)
- HSPB1 (heat shock protein family B (small) member 1)
- FUT1 (fucosyltransferase 1 (H blood group))
- TAP1 (transporter 1, ATP binding cassette subfamily B member)
- ECH1 (enoyl-CoA hydratase 1)
- PPIB (peptidylprolyl isomerase B)
- CTDSP2 (CTD small phosphatase 2)
- GBP2 (guanylate binding protein 2)
- SERPINF2 (serpin family F member 2)
- MAP2K2 (mitogen-activated protein kinase kinase 2)
- STAT1 (signal transducer and activator of transcription 1)
- CAPG (capping actin protein, gelsolin like)
- TXNIP (thioredoxin interacting protein)
- PI3 (peptidase inhibitor 3)
- KDM5C (lysine demethylase 5C)
- INS (insulin)
- CXCL10 (C-X-C motif chemokine ligand 10)
- FLII (FLII actin remodeling protein)
- MT2A (metallothionein 2A)
- SP110 (SP110 nuclear body protein)

Gene list: 12586635-Figure1bb
Study: PMID:12586635
Link: http://genesigdb.org/genesigdb/signaturedetail.jsp?signatureId=12586635-Figure1bb
